Set: atorvastatin
Species: Homo sapiens
Database: Harmonizome dataset CTD Gene-Chemical Interactions
Description: A dihydroxy monocarboxylic acid that is a member of the drug class known as statins, used primarily for lowering blood cholesterol and for preventing cardiovascular diseases. (Chemical Entities of Biological Interest Ontology, CHEBI_39548)
Link: http://ctdbase.org/detail.go?type=chem&acc=C065179
Set type: chemical
Association: gene-chemical associations by manual literature curation
Measurement: association by literature curation

Genes (117):
CD86, SLCO1B1, ICAM1, CYP3A4, LEP, NOX1, SREBF2, AGT, SLC1A3, TUBB3, BECN1, ADIPOQ, CRP, CASP9, APOE, INS, CAT, SOD1, ABCB4, MAPK3, TLR2, DCX, ITGAM, ABCC3, CDKN1A,
EGFR, TLR4, CXCL8, MLXIPL, SYP, SLCO2B1, IL2RA, ABCB1, PON2, ADAM12, SLC6A4, RAC1, NR1I3, PRKACA, NOS3, CASP3, CCL2, NOS2, ADAM17, BMP2, VWF, TNF, SLC22A1, MCL1, APOB,
SLC10A2, NPPB, BAK1, CDKN1B, CD36, JUN, SOD3, PARP1, LDLR, PTGS2, ABCB11, CD83, EDN1, F5, PTEN, EIF2S1, RELA, MMP2, AKT1, APP, FASLG, TNFSF10, ABCC2, RHOC, ABCA1,
PDPK1, RHOA, FAS, CD14, CASP8, IL1B, SLC22A5, PON1, F2, BID, SLC22A3, KHK, PCYT1A, GNG3, MMP9, SLC1A2, SCARB1, BAX, BCL2, CYP27A1, HBEGF, CD40, HMGCR, SLCO1B3, IL6,
TNFRSF1A, RB1, PLAU, VCAM1, PPARA, CSF2, ITGAX, RHOB, BIRC5, TFRC, NR1I2, DGAT1, MAPK1, SREBF1, SELE, CD40LG, MAPK14
